# Resiquimod

Organism: Homo sapiens
Source: DSigDB
Evidence: ChEMBL activity

Targets (2):
- TLR7 (toll like receptor 7)
- TLR8 (toll like receptor 8)
